positive regulation of focal adhesion assembly
Xenopus tropicalis, Gene Ontology annotations

Any process that activates or increases the frequency, rate or extent of focal adhesion assembly, the establishment and maturation of focal adhesions.

Identifier: GO:0051894
Synonyms: up regulation of focal adhesion formation; up-regulation of focal adhesion formation; upregulation of focal adhesion formation
Parent terms: is a positive regulation of cell-matrix adhesion; is a regulation of focal adhesion assembly; is a positive regulation of cell-substrate junction organization; is a positive regulation of cell junction assembly
Regulates: positively regulates focal adhesion assembly
Aspect: biological process
Evidence codes: IBA biological aspect of ancestor

Genes annotated directly (1):
- thy1 (Thy-1 cell surface antigen): involved in, IBA
